Gene list: ETHINYL ESTRADIOL
Species: Homo sapiens
Database: Harmonizome dataset DGIdb Drug Targets 2026
Link: https://dgidb.org/results?searchType=drug&searchTerms=ETHINYL ESTRADIOL
Set type: drug
Association: protein-drug associations by data aggregation and curation
Measurement: association by data aggregation

Genes (17):
AQP8, ACTB, CCNA2, AMH, NR1I3, SLC36A1, GGT1, UGT1A1, PRL, ESR1, ESR2, CYP2C19, NR3C1, CYP2C9, CYP1A2, CYP2D6, AR
